Organism: Homo sapiens
Source: Harmonizome dataset InterPro Predicted Protein Domain Annotations
Set type: protein domain
Association: protein-protein domain associations by sequence similarity to domain signatures
Measurement: association by computational motif search

Genes (7):
- SLFN13 (schlafen family member 13)
- SLFN5 (schlafen family member 5)
- SLFNL1 (schlafen like 1)
- SLFN11 (schlafen family member 11)
- SLFN14 (schlafen family member 14)
- SLFN12L (schlafen family member 12 like)
- SLFN12 (schlafen family member 12)

Gene set: ATPase, AAA-4
Link: https://www.ebi.ac.uk/interpro/entry/IPR007421
